# determination of heart left/right asymmetry

Organism: Xenopus tropicalis
Source: Gene Ontology annotations
Aspect: biological process
Evidence codes: IBA biological aspect of ancestor; IMP mutant phenotype

Determination of the asymmetric location of the heart with respect to the left and right halves of the organism.

Genes annotated directly (3):
- cer1 (cerberus 1, DAN family BMP antagonist): involved in, IBA
- bcor (BCL6 corepressor): acts upstream of or within, IMP PMID:17517692
- dand5 (DAN domain family member 5, BMP antagonist): involved in, IBA

Further genes annotated to more specific terms (7):
- foxn4 (forkhead box N4)
- ctnnd1 (catenin delta 1)
- cemip2 (cell migration inducing hyaluronidase 2)
- LOC101731483
- LOC108648942
- setdb2 (SET domain bifurcated 2)
- ccdc40 (coiled-coil domain 40 molecular ruler complex subunit)

Identifier: GO:0061371
Synonyms: determination of cardiac left/right asymmetry
Parent terms: is a determination of left/right symmetry; part of heart development
Child terms with annotated genes: heart looping (7)
